Gene list: von willebrand's disease
Species: Homo sapiens
Database: Harmonizome dataset GWASdb SNP-Disease Associations
Description: A coagulation protein disease that is a hereditary abnormality which slows the blood clotting process. It arises from a qualitative or quantitative deficiency of von Willebrand factor (vWF), a multimeric protein that is required for platelet adhesion. (Human Disease Ontology, DOID_12531)
Link: http://jjwanglab.org/gwasdb/gwasdb2/gwasdb2/go_trait/DOID:12531
Set type: disease
Association: gene-disease associations by manual GWAS curation
Measurement: genetic association by data aggregation from genome-wide association and other genetic association studies

Genes (22):
F7, ABO, F10, SURF4, HNF4A, PROCR, GCKR, VWF, SURF2, APOA5, ZPR1, PRKCQ, BUD13, EPB41L4A, ASIC2, STAB2, ANKRD6, CDH2, VAV2, ESR1, DBH, NRG1
